Amblyopia
Homo sapiens, Enrichr library Jensen DISEASES

Set type: genes associated with a disease
Resource: http://diseases.jensenlab.org/

Genes (24):
- A1CF (APOBEC1 complementation factor)
- CHN1 (chimerin 1)
- CYLC1 (cylicin 1)
- DDT (D-dopachrome tautomerase)
- DPT (dermatopontin)
- DSE (dermatan sulfate epimerase)
- FBXO7 (F-box protein 7)
- FOXL2 (forkhead box L2)
- GRIN1 (glutamate ionotropic receptor NMDA type subunit 1)
- HDAC9 (histone deacetylase 9)
- KIF21A (kinesin family member 21A)
- MT-ND4 (mitochondrially encoded NADH dehydrogenase 4)
- NT5C3A (5'-nucleotidase, cytosolic IIIA)
- OPTN (optineurin)
- PAX6 (paired box 6)
- PHOX2A (paired like homeobox 2A)
- PLAAT3 (phospholipase A and acyltransferase 3)
- PLXNA2 (plexin A2)
- ROBO3 (roundabout guidance receptor 3)
- SAMHD1 (SAM and HD domain containing deoxynucleoside triphosphate triphosphohydrolase 1)
- SBK1 (SH3 domain binding kinase 1)
- SECTM1 (secreted and transmembrane 1)
- SIRPA (signal regulatory protein alpha)
- WDFY2 (WD repeat and FYVE domain containing 2)
